XFE progeroid syndrome
Mus musculus, Alliance of Genome Resources disease annotations

A progeroid syndrome that is characterized by aged bird-like facies, lack of subcutaneous fat, dwarfism, cachexia and microcephaly and that has material basis in homozygous mutation in the ERCC4 gene on chromosome 16p13.

Identifier: DOID:0060590
Synonyms: XFEPS; XPF-ERCC1 Progeroid Syndrome
Parent terms: is a xeroderma pigmentosum; is a autosomal recessive disease; is a progeroid syndrome; is a Cockayne syndrome
Evidence codes: IEA electronic annotation; TAS traceable author statement

Associated genes (2):
- Ercc1 (excision repair cross-complementing rodent repair deficiency, complementation group 1): implicated, TAS (Ercc1<tm1Jhjh>) PMID:17183314
- Ercc4 (excision repair cross-complementing rodent repair deficiency, complementation group 4): implicated via orthology, IEA based on ERCC4 (Hsa)
